DYSTROPHIN-ASSOCIATED GLYCOPROTEIN COMPLEX
Homo sapiens, Enrichr library COMPARTMENTS Curated 2025

Set type: proteins located in a subcellular compartment
Resource: https://compartments.jensenlab.org/Search

Genes (16):
SNTB2 DMD SGCB SNTA1 SGCG SGCZ PGM5 DAG1 SNTB1 SGCD SNTG1 CAV3 SGCE SSPN SGCA SNTG2
